Organism: Homo sapiens
Source: Rat Genome Database Pathway Ontology annotations
Evidence codes: EXP inferred from experiment

Genes annotated directly: EXP from SMPDB (14):
- ECHS1 (enoyl-CoA hydratase, short chain 1)
- ACADM (acyl-CoA dehydrogenase medium chain)
- ACAT1 (acetyl-CoA acetyltransferase 1)
- CPT2 (carnitine palmitoyltransferase 2)
- ACADS (acyl-CoA dehydrogenase short chain)
- CPT1A (carnitine palmitoyltransferase 1A)
- ACAA2 (acetyl-CoA acyltransferase 2)
- HADHB (hydroxyacyl-CoA dehydrogenase trifunctional multienzyme complex subunit beta)
- ACADL (acyl-CoA dehydrogenase long chain)
- GCDH (glutaryl-CoA dehydrogenase)
- ACADSB (acyl-CoA dehydrogenase short/branched chain)
- ACADVL
- HADHA (hydroxyacyl-CoA dehydrogenase trifunctional multienzyme complex subunit alpha)
- ACSL1 (acyl-CoA synthetase long chain family member 1)

Pathway: very long-chain acyl-CoA dehydrogenase deficiency pathway
VLCAD deficiency is due to alterations in fatty acid beta oxidation pathway. It is an inherited metabolic disease due to mutations in the ACADVL gene. It appears in infancy or early childhood and is manifested  as lack of energy and muscle weakness.
Identifier: PW:0001594
Synonyms: VLCAD deficiency pathway
Parent terms: is a musculoskeletal disease pathway; is a inborn error of lipid metabolism pathway
